ZNF676 (zinc finger protein 676)
Homo sapiens, ChEA3 tissue library, upper GI

Content: genes co-expressed with the factor in samples of this tissue

Co-expressed genes (300):
TBCAP3, RPL5P31, CTC-308K20.4, RP11-1396O13.1, RP11-115N12.1, RP11-713C19.2, RPL7P37, RP11-359H18.2, SYP, RP11-640N20.6, RP11-481H12.1, GAPDHP74, AC073072.7, CGB2, ARMC10P1, CTD-2207L17.1, RP11-89K10.2, ATP10A, CTB-60B18.22, RP11-210N13.1, MTCO3P11, CGB7, AC084219.2, AP000350.10, RP11-157F20.1,
PPIAP28, RP11-348M3.2, PPIAP17, CBX3P4, AC007394.3, TFAP2D, RP11-56M3.1, CTC-428G20.1, OR52Z1, MLN, RP11-433O3.1, EOLA1, CTD-2542C24.3, AL662852.1, AL929561.1, BX248413.1, CR388407.1, CR547123.1, CR933783.1, TUBB4BP6, RP11-417J1.3, PRELID3BP8, RP11-589N15.1, RP1-136J15.1, INMT-MINDY4,
RP11-646D13.1, FATE1, MTCYBP28, ATG12P2, DASS-312M4.10, DAMA-236L13.19, PHB1P13, RP11-799D4.1, RP11-47G11.2, SPATA9, RP5-1100E15.4, MTND6P5, ABCC2, HAPLN3, CTAGE3P, NHP2P1, FCF1P5, RP11-19G24.2, TAS2R46, TMEM229A, RP11-216N14.7, RP11-618N24.1, ARHGEF6, MTATP6P24, CCNHP1,
RP11-665E10.5, SIRPG, ATP5PBP5, OR7E105P, TIFAB, RP3-467N11.2, RP11-290H9.2, RP11-90O23.1, AC097721.1, RBM17P2, IGKV1OR22-1, CEACAM18, HMGB1P23, RBPMSLP, KRT20, OSTF1P1, RP5-837J1.1, RP1-273G13.1, MYH11, GIMAP1-GIMAP5, MTND4P23, TMUB1, ZEB2P1, AC005477.1, EIF4EP2,
PIEZO1P2, RP11-360D2.1, TRPS1, CLDN24, RNF148, TRIM31, RP11-1H15.1, RPL7P14, RPS12P28, RP11-536P16.5, PTPN2P1, TRIM49B, AC012513.4, MT1A, NPIPB9, TAGLN, OR10J3, RRM2P2, NKX3-2, MTCO3P5, CTB-88F18.2, DNAJB5, PRMT1P1, OR7E4P, HMGN2P13,
RP11-321E2.6, SVIL, ITGA5, GAPDHP32, SIGLEC18P, PCDHGB3, EEF1A1P7, CTC-421K24.1, MUC17, JPH2, XXBAC-BPGBPG24O18.1, ADAMTS9, HSPA8P15, NIP7P3, GJA1P1, HNRNPRP1, AC013262.1, EEF1DP7, OR7E7P, NFATC1, IGHEP2, CNN1, HSPB3, RPL7P48, DAAM2,
MEIS3P2, TLK1P1, CTD-2290C23.1, CYCSP35, CICP5, AC097359.2, PI16, RP11-206F17.2, RP11-190A12.7, CTD-2540L5.9, KLRA1P, RP13-104F24.3, ACKR4, RP11-578F21.3, STK38L, ODAM, WASF1P1, TNS1, RPL30P13, AC109344.1, FOSL1P1, RP11-475I24.7, RP11-206L10.17, SYNPO2, CACNA1H,
RP11-284B18.3, PMM2P1, TACC1P1, AGKP1, SPINK4, TAS2R15P, TAS2R40, FNBP1, ITGA1, ASNSP6, SLC2A3P2, FUT7, CLK4, ACTA2, LTBP1, RP11-163E9.2, TACC1, KANK2, RP11-241F15.1, RP11-263K4.1, AC079807.3, AC004022.8, U51561.1, OOSP1P2, TPM2,
FLNC, EHBP1L1, RP11-762B21.5, TMEM252, RNF38, ANTXR2, ELANE, ZNF799, KRT8P31, HTR7, AC018442.1, RTL3, PCDHGA4, HMCN1, RP11-409K20.7, PRELP, MPDZ, NARS1P2, RHEBP2, RP11-925D8.3, ADARB1, TRBJ2-5, RP11-330C7.4, NRP2, RP11-226L15.1,
TLN1, AC009302.2, RP11-214K3.5, RPL23AP86, RP11-1094M14.7, OR4F5, AC013264.1, OR51M1, ZSCAN5B, RASL12, ATF4P1, ATF4P2, IGKV5-2, AVPR1A, ZNF962P, CHSY3, MTATP6P15, FSBP, RP11-155G14.5, DMD, H1-12P, ZNF354B, RPL23AP30, IRAG1, RP11-114M1.3,
GABRA5, TECTB, NEXN, SORBS1, RPL6P30, KRT8P1, AOC3, PLIN4, GAPDHP51, MYO5BP2, MT1L, YRDCP2, ITGA7, RIPPLY1, SOD3, UBXN8, HMGB4, CALD1, GBP2, LPP, RP11-211A18.2, OR13G1, HSPE1P5, RP11-670N15.2, DLG4,
AXDND1, SFRP5, PLA2G12B, ASB2, RP11-541E12.1, CENPUP2, CUL1P1, KLHL25, ATF7IP, ARHGEF12, RP11-108M12.2, PARVA, PGM5, PRUNE2, AC007326.9, MYOC, HMGB3P9, CEP295NL, DST, MTND5P30, MICAL2, NR1I2, OR52L2P, IL34, SACK1A
